# sarcomere organization (GO:0045214)

Organism: Drosophila melanogaster
Source: FlyEnrichr library GO Biological Process GeneRIF Predicted zscore
Set type: genes predicted for the term from their co-expression with genes already linked to it

Genes (80):
mino, Gpdh1, Amph, Fhos, Npl4, svp, Mbs, Marf, Rim2, Actn, Pax, Oda, ACC, betaTub97EF, Pink1, Kank, rhea, up, Est-6, Eno, CLIP-190, PGRP-LC, RFeSP, nec, if,
b, cmb, Zasp66, Usp47, Strn-Mlck, ATP7, mAcon1, tn, sws, sls, mxt, sals, sun, Nlg1, Mical, Zasp52, Lpin, ATPsynF, Alas, mlt, SPE, sesB, Plp, speck, Wdr62,
Lk6, D2hgdh, GstS1, Gpo1, Acsl, Sesn, eas, Idh, Mpc1, jar, wdp, Tg, fln, Aldh, foxo, wupA, shot, atl, wat, Tps1, Mhc, SERCA, Mlp84B, SdhB, Tm1,
LpR1, Act88F, PKD, Dif, Srpk79D
